# Edema (MP:0001785)

Organism: Mus musculus
Source: Enrichr library KOMP2 Mouse Phenotypes 2022
Set type: genes associated with a phenotype
Resource: https://www.mousephenotype.org/

Genes (135):
- Abca12 (ATP-binding cassette, sub-family A member 12)
- Adamts6 (ADAM metallopeptidase with thrombospondin type 1 motif 6)
- Aff4 (AF4/FMR2 family, member 4)
- Alg10 (ALG10 alpha-1,2-glucosyltransferase)
- Anapc15 (anaphase promoting complex C subunit 15)
- Arhgap31 (Rho GTPase activating protein 31)
- Arid1b (AT-rich interaction domain 1B)
- Atp13a1 (ATPase type 13A1)
- Baiap2 (brain-specific angiogenesis inhibitor 1-associated protein 2)
- Bbs1 (Bardet-Biedl syndrome 1)
- Bicc1 (BicC family RNA binding protein 1)
- Birc6 (baculoviral IAP repeat-containing 6)
- Bloc1s2 (biogenesis of lysosomal organelles complex-1, subunit 2)
- Bmi1 (Bmi1 proto-oncogene, polycomb ring finger)
- Brap (BRCA1 associated protein)
- Cacna1s (calcium channel, voltage-dependent, L type, alpha 1S subunit)
- Cand1 (cullin associated and neddylation disassociated 1)
- Casq2 (calsequestrin 2)
- Casr (calcium-sensing receptor)
- Cdk4 (cyclin dependent kinase 4)
- Cdkn1c (cyclin dependent kinase inhibitor 1C)
- Cep135 (centrosomal protein 135)
- Cep83 (centrosomal protein 83)
- Cnr1 (cannabinoid receptor 1)
- Col27a1 (collagen, type XXVII, alpha 1)
- Ctbp2 (C-terminal binding protein 2)
- Cxcr4 (C-X-C motif chemokine receptor 4)
- Cyrib (CYFIP related Rac1 interactor B)
- Dhcr7 (7-dehydrocholesterol reductase)
- Dlx3 (distal-less homeobox 3)
- Dnal1 (dynein, axonemal, light chain 1)
- Dnmt3b (DNA methyltransferase 3B)
- Dpf2 (double PHD fingers 2)
- Dzip1l (DAZ interacting protein 1-like)
- Eef1d (eukaryotic translation elongation factor 1 delta)
- Eif4b (eukaryotic translation initiation factor 4B)
- Eif4enif1 (eukaryotic translation initiation factor 4E nuclear import factor 1)
- Elavl1 (ELAV like RNA binding protein 1)
- Ewsr1 (Ewing sarcoma breakpoint region 1)
- Eya4 (EYA transcriptional coactivator and phosphatase 4)
- Faf2 (Fas associated factor family member 2)
- Fermt3 (fermitin family member 3)
- Fgb (fibrinogen beta chain)
- Fgd1 (FYVE, RhoGEF and PH domain containing 1)
- Fgfr1op2 (FGFR1 oncogene partner 2)
- Fuz (fuzzy planar cell polarity protein)
- Fzd4 (frizzled class receptor 4)
- Ggnbp2 (gametogenetin binding protein 2)
- Gjc1 (gap junction protein, gamma 1)
- Gne (glucosamine (UDP-N-acetyl)-2-epimerase/N-acetylmannosamine kinase)
- Gxylt1 (glucoside xylosyltransferase 1)
- Gys1 (glycogen synthase 1, muscle)
- Hacd1 (3-hydroxyacyl-CoA dehydratase 1)
- Ift172 (intraflagellar transport 172)
- Ift52 (intraflagellar transport 52)
- Ift54 (intraflagellar transport 54)
- Inpp5a (inositol polyphosphate-5-phosphatase A)
- Inpp5e (inositol polyphosphate-5-phosphatase E)
- Invs (inversin)
- Ipo9 (importin 9)
- Jun (Jun proto-oncogene, AP-1 transcription factor subunit)
- Jup (junction plakoglobin)
- Kctd3 (potassium channel tetramerisation domain containing 3)
- L3mbtl3 (L3MBTL3 histone methyl-lysine binding protein)
- Laptm4b (lysosomal-associated protein transmembrane 4B)
- Lox (lysyl oxidase)
- Lrrc8a (leucine rich repeat containing 8A VRAC subunit A)
- Maf (MAF bZIP transcription factor)
- Memo1 (mediator of cell motility 1)
- Mllt10 (myeloid/lymphoid or mixed-lineage leukemia; translocated to, 10)
- Mmachc (methylmalonic aciduria cblC type, with homocystinuria)
- Myh10 (myosin, heavy polypeptide 10, non-muscle)
- Myh8 (myosin, heavy polypeptide 8, skeletal muscle, perinatal)
- Naa50 (N(alpha)-acetyltransferase 50, NatE catalytic subunit)
- Nabp2 (nucleic acid binding protein 2)
- Ncor2 (nuclear receptor co-repressor 2)
- Nmnat2 (nicotinamide nucleotide adenylyltransferase 2)
- Nog (noggin)
- Nsa2 (NSA2 ribosome biogenesis homolog)
- Pfdn5 (prefoldin 5)
- Phgdh (3-phosphoglycerate dehydrogenase)
- Pigq (phosphatidylinositol glycan anchor biosynthesis, class Q)
- Pip5k1c (phosphatidylinositol-4-phosphate 5-kinase, type 1 gamma)
- Pkdcc (protein kinase domain containing, cytoplasmic)
- Plec (plectin)
- Psen1 (presenilin 1)
- Pskh1 (protein serine kinase H1)
- Psph (phosphoserine phosphatase)
- Ptov1 (prostate tumor over expressed gene 1)
- Ptpn12 (protein tyrosine phosphatase, non-receptor type 12)
- Pygo2 (pygopus 2)
- Rab34 (RAB34, member RAS oncogene family)
- Rai14 (retinoic acid induced 14)
- Ranbp1 (RAN binding protein 1)
- Rbm45 (RNA binding motif protein 45)
- Rcn3 (reticulocalbin 3, EF-hand calcium binding domain)
- Rgl1 (ral guanine nucleotide dissociation stimulator,-like 1)
- Robo2 (roundabout guidance receptor 2)
- Rock1 (Rho-associated coiled-coil containing protein kinase 1)
- Sfmbt2 (Scm-like with four mbt domains 2)
- Six1 (sine oculis-related homeobox 1)
- Slc12a5 (solute carrier family 12, member 5)
- Slc25a1 (solute carrier family 25 (mitochondrial carrier, citrate transporter), member 1)
- Slc35d1 (solute carrier family 35 (UDP-glucuronic acid/UDP-N-acetylgalactosamine dual transporter), member D1)
- Smarcd2 (SWI/SNF related BAF chromatin remodeling complex subunit D2)
- Snx27 (sorting nexin family member 27)
- Snx3 (sorting nexin 3)
- Ssr1 (signal sequence receptor, alpha)
- Stag1 (STAG1 cohesin complex component)
- Strn3 (striatin, calmodulin binding protein 3)
- Stxbp1 (syntaxin binding protein 1)
- Sugp1 (SURP and G patch domain containing 1)
- Svep1 (sushi, von Willebrand factor type A, EGF and pentraxin domain containing 1)
- Tbc1d32 (TBC1 domain family, member 32)
- Tcf21 (transcription factor 21)
- Tdo2 (tryptophan 2,3-dioxygenase)
- Tgfbr3 (transforming growth factor, beta receptor III)
- Tm2d2 (TM2 domain containing 2)
- Tm2d3 (TM2 domain containing 3)
- Tm9sf3 (transmembrane 9 superfamily member 3)
- Tmem100 (transmembrane protein 100)
- Tmem115 (transmembrane protein 115)
- Tmem131 (transmembrane protein 131)
- Top2b (topoisomerase (DNA) II beta)
- Ttl (tubulin tyrosine ligase)
- Tuba1a (tubulin, alpha 1A)
- Ubxn2a (UBX domain protein 2A)
- Uggt1 (UDP-glucose glycoprotein glucosyltransferase 1)
- Usb1 (U6 snRNA biogenesis 1)
- Vps36 (vacuolar protein sorting 36)
- Wdfy3 (WD repeat and FYVE domain containing 3)
- Xpo4 (exportin 4)
- Ywhaz (tyrosine 3-monooxygenase/tryptophan 5-monooxygenase activation protein, zeta polypeptide)
- Zfp91 (zinc finger protein 91)
- Zmym2 (zinc finger, MYM-type 2)
